PMID30124346-Compound-LDT8
Homo sapiens, DGIdb

Targets (4):
- ADRA1D (adrenoceptor alpha 1D): TTD
- ADRA1A (adrenoceptor alpha 1A): TTD
- HTR1A (5-hydroxytryptamine receptor 1A): TTD
- HTR2A (5-hydroxytryptamine receptor 2A): TTD
